Relations of Homo sapiens GPR21 in curated interaction databases, through Pathway Commons

GPR21 interacts with ADCY9 (IntAct/BioGRID) [PMID 28514442, 33961781]; ADGRL1 (IntAct/BioGRID) [PMID 28514442, 33961781]; ALG3 (BioGRID) [PMID 33961781]; ANO6 (IntAct/BioGRID) [PMID 28514442, 33961781]; ATP11C (IntAct/BioGRID) [PMID 28514442, 33961781]; ATP13A2 (IntAct/BioGRID) [PMID 22645275]; ATP5F1A (BioGRID) [PMID 33961781]; ATP5F1B (IntAct/BioGRID) [PMID 28514442, 33961781]; ATP5MG (IntAct/BioGRID) [PMID 28514442, 33961781]; ATP5PB (IntAct/BioGRID) [PMID 28514442, 33961781]; BTN2A2 (IntAct/BioGRID) [PMID 28514442, 33961781]; CERS6 (IntAct/BioGRID) [PMID 28514442, 33961781]; CNNM1 (IntAct/BioGRID) [PMID 28514442, 33961781]; CXCR4 (BioGRID) [PMID 33961781]; DGAT1 (IntAct/BioGRID) [PMID 28514442, 33961781]; EBP (IntAct/BioGRID) [PMID 28514442, 33961781]; EDA (IntAct/BioGRID) [PMID 28514442, 33961781]; ELOVL2 (IntAct/BioGRID) [PMID 28514442, 33961781]; ENTREP3 (IntAct/BioGRID) [PMID 28514442, 33961781]; ERMP1 (IntAct/BioGRID) [PMID 28514442, 33961781]; FADS1 (IntAct/BioGRID) [PMID 28514442, 33961781]; FITM2 (IntAct/BioGRID) [PMID 28514442, 33961781]; FZD2 (IntAct/BioGRID) [PMID 28514442, 33961781]; FZD3 (IntAct/BioGRID) [PMID 28514442, 33961781]; FZD5 (IntAct/BioGRID) [PMID 28514442, 33961781].
GPR21 interacts with GJA1 (IntAct/BioGRID) [PMID 28514442, 33961781]; GP1BB (IntAct/BioGRID) [PMID 28514442]; GPR50 (BioGRID) [PMID 33961781]; GPR89A (IntAct/BioGRID) [PMID 28514442, 33961781]; GPR89B (BioGRID) [PMID 28514442, 33961781]; HSDL1 (IntAct/BioGRID) [PMID 28514442, 33961781]; ITPRIPL1 (BioGRID) [PMID 33961781]; KCNJ8 (IntAct/BioGRID) [PMID 28514442, 33961781]; LCLAT1 (IntAct/BioGRID) [PMID 28514442]; LGR4 (IntAct/BioGRID) [PMID 28514442]; LMBR1 (IntAct/BioGRID) [PMID 28514442, 33961781]; LPAR1 (IntAct/BioGRID) [PMID 28514442, 33961781]; MARCHF6 (IntAct/BioGRID) [PMID 28514442, 33961781]; MBOAT7 (IntAct/BioGRID) [PMID 28514442, 33961781]; MFSD8 (IntAct/BioGRID) [PMID 28514442, 33961781]; MIA2 (IntAct/BioGRID) [PMID 28514442, 33961781]; MT-ATP8 (IntAct/BioGRID) [PMID 28514442, 33961781]; NDUFAF1 (IntAct/BioGRID) [PMID 28514442, 33961781]; OTUD6A (IntAct/BioGRID) [PMID 28514442, 33961781]; PIGN (IntAct/BioGRID) [PMID 28514442, 33961781]; POMK (IntAct/BioGRID) [PMID 28514442, 33961781]; PTPN1 (IntAct/BioGRID) [PMID 28514442, 33961781]; PTRH2 (IntAct/BioGRID) [PMID 28514442]; RETREG3 (IntAct/BioGRID) [PMID 28514442, 33961781]; RHBDD3 (IntAct/BioGRID) [PMID 28514442, 33961781].
GPR21 interacts with S1PR5 (IntAct/BioGRID) [PMID 28514442, 33961781]; SCAP (BioGRID) [PMID 33961781]; SIDT2 (IntAct/BioGRID) [PMID 28514442, 33961781]; SLC12A4 (IntAct/BioGRID) [PMID 28514442, 33961781]; SLC12A6 (IntAct/BioGRID) [PMID 28514442, 33961781]; SLC12A7 (IntAct/BioGRID) [PMID 28514442, 33961781]; SLC12A9 (IntAct/BioGRID) [PMID 28514442, 33961781]; SLC15A4 (IntAct/BioGRID) [PMID 28514442, 33961781]; SLC19A2 (IntAct/BioGRID) [PMID 28514442, 33961781]; SLC29A1 (IntAct/BioGRID) [PMID 28514442, 33961781]; SLC47A1 (IntAct/BioGRID) [PMID 28514442, 33961781]; SLC4A2 (IntAct/BioGRID) [PMID 28514442, 33961781]; SLC6A6 (IntAct/BioGRID) [PMID 28514442]; ST7 (IntAct/BioGRID) [PMID 28514442, 33961781]; TCEA1 (IntAct/BioGRID) [PMID 28514442]; TLCD4 (IntAct/BioGRID) [PMID 28514442, 33961781]; TMEM120B (IntAct/BioGRID) [PMID 28514442, 33961781]; TMEM164 (IntAct/BioGRID) [PMID 28514442, 33961781]; TMEM179B (IntAct/BioGRID) [PMID 28514442, 33961781]; TMEM184B (IntAct/BioGRID) [PMID 28514442]; TMEM259 (IntAct/BioGRID) [PMID 28514442]; TMEM63B (IntAct/BioGRID) [PMID 28514442, 33961781]; TOMM34 (IntAct/BioGRID) [PMID 28514442, 33961781]; TSPAN3 (IntAct/BioGRID) [PMID 28514442, 33961781]; TXNDC15 (IntAct/BioGRID) [PMID 28514442, 33961781].
GPR21 interacts with UBB (IntAct/BioGRID) [PMID 28514442, 33961781]; VEZT (IntAct/BioGRID) [PMID 28514442, 33961781]; XKR8 (BioGRID) [PMID 33961781]; ZDHHC5 (IntAct/BioGRID) [PMID 28514442, 33961781]; ZDHHC9 (IntAct/BioGRID) [PMID 28514442, 33961781]; ZMPSTE24 (IntAct/BioGRID) [PMID 28514442, 33961781].